Organism: Homo sapiens
Source: Harmonizome dataset TISSUES Curated Tissue Protein Expression Evidence Scores
Set type: tissue
Association: protein-tissue associations by integrating evidence from manual literature curation
Measurement: association by literature curation

Genes (240):
PTK2, PLEKHM2, CCL8, RBM14, NUDT1, ATAD3B, SERPINB3, RPS13, PREPL, HSPG2, RPS5, TRIM5, ITGB3, RADX, ATP5F1C, ITM2C, NEDD8, ACP5, FOXO1, ATP6V1E1, NLRX1, SLC25A25, COL5A2, CCL28, STC2,
DEPDC1, TGIF1, ATP6V1C1, ZNF695, CD47, ATP6V0D1, RRAS2, COL19A1, SPP2, BMP6, KTN1, MMP9, SPDL1, COL2A1, NPTX1, CDCA2, ELOVL5, TTN, VIM, MKLN1, TBC1D22B, ATAD1, DDX24, TCEA3, MCM3,
SERPINB4, SH3D19, USP6, CCNL2, IGFBP4, XYLT2, YARS1, NID2, DBN1, FAM13A, ARHGAP1, TMEM91, RAPH1, TGS1, YIPF2, GPR162, RAP1B, AJAP1, UBE2K, SH3BGR, CUEDC2, POM121, PANX1, CDC42EP5, PXDN,
RILPL1, SP7, ITGA7, RPS18P12, DKK1, SF1, QTMAN, CALM2, LAMC2, ZNF211, TMEM119, FSD1, MDM2, CCL7, RPL15, SSX2, XPO5, PRMT2, SUMO2, SACK1G, SSX1, PRPS2, COL1A1, IL36B, ZNF12,
XRCC6, FAM3C, RUNX2, ETAA1, TRIB2, SERPINB6, SNRPG, ICE2, HAUS3, UBR7, FOXF1, OMD, PSMD2, TPR, RELA, ITGA11, MICA, GDF15, SSX2B, STRBP, HESX1, SS18, ACTR1A, CDH11, NRAS,
CXCL6, NR1H2, CNOT1, AEBP1, RBBP6, B4GALT2, MAP7D1, PDZD11, HAUS7, CCT7, NALCN, AARS1, ARSJ, FOXD4, SCARB1, MCTS1, DLX5, BMP5, CCT8, CLK1, UCK2, TAF3, ATP6V1G2, MCL1, ZNF628,
IGFBP6, CNMD, PHOSPHO2, ASB7, IGFBP5, HDLBP, TSPAN31, BBS9, NGRN, RPL34, CTSK, TCIRG1, STK4, RB1CC1, NGEF, RPP30, NR3C1, HNRNPC, ZBED8, PPWD1, SLC44A1, IFI44L, P3H2, ANXA2, ALPL,
PKM, ATP2B1, BCL2L2, GOSR2, RBMXL1, NEUROD1, SSX3, NTRK1, ZFYVE28, NDUFAF4, TGM3, MAP3K8, HELQ, MSX2, NAA15, BGN, XRCC5, GALNT16, APOBEC1, RAB3IL1, FOXO3, EVA1B, TRMT5, CALM3, GDF10,
RBM4, GSC, GPSM1, PPP2R3C, RPS18, TM4SF19, PRRT3, LARP6, ETFA, TPM3, VEGFB, GJC2, STC1, PHEX, ERH, SCYL2, HOXB5, TTC41P, QSOX1, CYB5D2, ARHGAP24, RBMX, RNF41, PDCD6IP, LIN7C,
MEPE, NFATC4, CCDC80, ACOT12, LRP5, DNAJC2, ZNF429, SYTL3, CALM1, PAMR1, PISD, CDC123, ALKBH1, TXN2, POM121C

Gene set: bone
The hard form of connective tissue that constitutes the majority of the skeleton of most vertebrates; it consists of an organic component (the cells and matrix) and an inorganic, or mineral, component; the matrix contains a framework of collagenous fibers and is impregnated with the mineral component, chiefly calcium phosphate (85 per cent) and calcium carbonate (10 per cent), which imparts the quality of rigidity to bone. (BRENDA Tissue and Enzyme Source Ontology, BTO_0000140)
